# retinitis pigmentosa 77

Organism: Homo sapiens
Source: GenCC gene-disease validity submissions

Genes (1):
- REEP6 (receptor accessory protein 6): strong (autosomal recessive, Labcorp Genetics (formerly Invitae)) PMID:24691551 PMID:27889058; strong (autosomal recessive, PanelApp Australia) PMID:27889058 PMID:28475715

Identifier: MONDO:0015013
